Golgi-associated vesicle (GO:0005798)
Rattus norvegicus, miEAA, GO Annotations indirect mature

microRNAs (1):
- rno-miR-195-5p
